Organism: Mus musculus
Source: MSigDB 2026.2.Mm, Mammalian Phenotype Ontology

Members (9):
- Ifitm5 (interferon induced transmembrane protein 5)
- Ano6 (anoctamin 6)
- Islr (immunoglobulin superfamily containing leucine-rich repeat)
- Dmp1 (dentin matrix protein 1)
- Snx10 (sorting nexin 10)
- Ly6a (lymphocyte antigen 6 family member A)
- Naca (nascent polypeptide-associated complex alpha polypeptide)
- Dpp3 (dipeptidylpeptidase 3)
- Vdr (vitamin D (1,25-dihydroxyvitamin D3) receptor)

Set: MP_ABNORMAL_OSTEOID_VOLUME
any anomaly in the amount of space occupied by newly formed organic bone matrix secreted by osteoblasts
Exact source: MP:0010925
